# positive regulation of leukocyte cell-cell adhesion

Organism: Macaca mulatta
Source: Gene Ontology annotations
Aspect: biological process
Evidence codes: IBA biological aspect of ancestor; IEA electronic annotation

Any process that activates or increases the frequency, rate or extent of leukocyte cell-cell adhesion.

Genes annotated directly (3):
- LCK (LCK proto-oncogene, Src family tyrosine kinase): involved in, IEA
- MDK (midkine): involved in, IEA
- SKAP1 (src kinase associated phosphoprotein 1): involved in, IBA; IEA

Further genes annotated to more specific terms (169):
PYCARD A0A5F8AMA2 ZMIZ1 AP3B1 CBFB VCAM1 TNFRSF14 ETS1 PCK1 KLHL25 TGFBR2 TAPBPL FOXP3 CD209 LOC114670534 FYN ST3GAL4 FUT7 A0A5F8AH81 AMBRA1 ZBTB16 CD6 IRAK1 FOXO3 IL2
SRC GLI3 MALT1 IL6 RARA NCK1 VAV1 ZBTB1 JAK2 EFNB2 BRD2 CD81 IL12RB1 CCDC88B ZAP70 ZP3 Mamu-DPA1 VSIR NFAT5 CCR2 CCL5 CD47 IL21 CD80 B7
A0A5F8ASX1 TNFSF11 IL12B COMMD3 OPA1 IL6ST PRKAA1 B2M YWHAG EP300 SOCS1 Q9BDM6 CARD11 HAS2 PTPN11 GCNT1 F7DKI0 PRKCZ SHH AIF1 IL4 IGF1 ZBTB7B TFRC DOCK8
ICOSLG CD1D IL1B RELA IGF2 ZP4 PTPRC YES1 CD276 IL12A CD46 LOC693438 LOC114675520 HHLA2 CCR7 ICOS CD40LG ABL1 PTPN6 THY1 MAMU-DRB1 DUSP10 SART1 IL36B LEP
FADD XBP1 HAVCR2 CD160 IL1A TNFRSF13C PRKCQ MAMU-DMA PIK3R6 SOX13 PTPN22 CHST2 MAMU-DOA RHOA IL15 IL23A SOX4 TGFB1 RUNX3 NCK2 IL2RA NLRP3 ALOX5 SIRPA EPHA4
ANXA1 DPP4 SOCS5 CD28 IL18 NXPE3 CD3E CD44 TYK2 KAT5 FBXO38 TNFSF9 GATA3 SELE NR4A3 NCKAP1L BCL6 SELP IL4I1 LOC716034 TNFSF4 MAMU-E TNF MAMU-DRA VNN1
TMIGD2 LOC715912 NKAP IGFBP2 FCHO1 CD5 RASGRP1 RAG1 TNFSF14 TRAF6 HSPD1 IHH RHOH CYRIB FGR AGER RASAL3 MAMU-DPA CD274

Identifier: GO:1903039
Synonyms: positive regulation of leukocyte adhesion; positive regulation of leukocyte cell adhesion; up regulation of leukocyte adhesion; up regulation of leukocyte cell adhesion; up regulation of leukocyte cell-cell adhesion; up-regulation of leukocyte adhesion
Parent terms: is a positive regulation of cell-cell adhesion; is a regulation of leukocyte cell-cell adhesion
Regulates: positively regulates leukocyte cell-cell adhesion
Child terms with annotated genes: positive regulation of T cell activation (154); positive regulation of monocyte aggregation (3); positive regulation of leukocyte adhesion to vascular endothelial cell (17)
